Organism: Canis lupus familiaris
Source: Gene Ontology annotations
Aspect: biological process
Evidence codes: IBA biological aspect of ancestor; IEA electronic annotation

Genes annotated directly (5):
- CD180 (CD180 molecule): involved in, IBA; IEA
- LY86 (lymphocyte antigen 86): involved in, IEA
- LY96 (lymphocyte antigen 96): involved in, IBA; IEA
- MIF (macrophage migration inhibitory factor): involved in, IEA
- SCIMP (SLP adaptor and CSK interacting membrane protein): involved in, IBA

GO term: positive regulation of lipopolysaccharide-mediated signaling pathway
Any process that activates or increases the frequency, rate or extent of signaling in response to detection of lipopolysaccharide.
Identifier: GO:0031666
Synonyms: positive regulation of lipopolysaccharide-mediated signalling pathway; positive regulation of LPS-mediated signaling pathway; up regulation of lipopolysaccharide-mediated signaling pathway; up-regulation of lipopolysaccharide-mediated signaling pathway; upregulation of lipopolysaccharide-mediated signaling pathway
Parent terms: is a positive regulation of response to biotic stimulus; is a positive regulation of signal transduction; is a regulation of lipopolysaccharide-mediated signaling pathway; is a positive regulation of response to external stimulus
Regulates: positively regulates lipopolysaccharide-mediated signaling pathway
